# PMC8566230-41388 2021 2018 MOESM5 ESM.xlsx-MYCN amp-Gene MYCN

Organism: Homo sapiens
Source: Enrichr library Rummagene transcription factors
Set type: gene sets mined from supplementary tables of open-access papers
Resource: https://rummagene.com/

Genes (27):
WIF1, GHR, SPP1, ROR2, NCAM2, PTN, TIE1, SHC3, MATK, ANGPT1, FGF9, ROR1, SH2B2, DCC, MET, MAPK9, FRK, ERBB4, FN1, FES, FGFR2, ANGPT2, KIT, SHC1, MAPK13,
RET, EGFR

Study: PMC8566230
